Organism: Homo sapiens
Source: Gene Ontology annotations
Aspect: biological process
Evidence codes: IEA electronic annotation

Genes annotated directly (1):
- FASLG (Fas ligand): involved in, IEA

Further genes annotated to more specific terms (5):
- CTSL (cathepsin L)
- HCAR2 (hydroxycarboxylic acid receptor 2)
- IL6 (interleukin 6)
- IRF3 (interferon regulatory factor 3)
- PLEKHO2 (pleckstrin homology domain containing O2)

GO term: inflammatory cell apoptotic process
Any apoptotic process in an inflammatory cell, any cell participating in the inflammatory response to a foreign substance e.g. neutrophil, macrophage.
Identifier: GO:0006925
Synonyms: apoptosis of inflammatory cells; inflammatory cell programmed cell death by apoptosis; killing of inflammatory cells; programmed cell death of inflammatory cells by apoptosis; programmed cell death, inflammatory cells
Parent terms: is a apoptotic process
Child terms with annotated genes: neutrophil apoptotic process (2); macrophage apoptotic process (3)
